Zika virus capsid protein C (gene: flavivirus polyprotein)
Homo sapiens, Enrichr library Virus-Host PPI P-HIPSTer 2020

Set type: human proteins that interact, or are predicted to interact, with a virus or viral protein
Resource: http://phipster.org/

Genes (37):
STAT1 NFKB1 STAT3 GMIP CUL3 TAP1 BAG3 HSPA8 ESR1 BIRC2 UBC H2BC21 HSPA5 PSMD1 CDKN2A CTNNB1 CDK2 SNX6 GIT2 ANXA2 DNMBP ING2 UBD HSPA4 SUMO2
ANXA7 RAD23B SNX1 VARS1 ANXA11 BIRC3 CUL1 MSN ILK EP300 APP GRIN3A
